GO term: positive regulation of p38MAPK cascade
Species: Canis lupus familiaris
Database: Gene Ontology annotations
Description: Any process that activates or increases the frequency, rate or extent of p38MAPK cascade.
Identifier: GO:1900745
Synonyms: activation of p38 cascade; activation of p38 MAPK cascade; positive regulation of p38 cascade; positive regulation of p38 MAPK cascade; up regulation of p38 cascade; up regulation of p38 MAPK cascade
Parent terms: is a positive regulation of MAPK cascade; is a regulation of p38MAPK cascade
Regulates: positively regulates p38MAPK cascade
Aspect: biological process
Evidence codes: IBA biological aspect of ancestor; IEA electronic annotation; ISS sequence or structural similarity

Genes annotated directly (4):
- GADD45A (growth arrest and DNA damage inducible alpha): involved in, IBA
- LEP (leptin): involved in, IEA; ISS
- RELL1 (RELT like 1): involved in, IEA; IBA
- RELL2 (RELT like 2): involved in, IEA; IBA

Genes annotated directly: involved in, IEA (9):
BMP4 DSC2 HAND2 MAP3K4 MFHAS1 MINK1 SPHK1 SPI1 STK39
